JHESOAD1
Homo sapiens, Harmonizome dataset CCLE Cell Line Gene Expression Profiles

cell line derived from oesophagus (Cancer Cell Line Encyclopedia)

Set type: cell line
Association: gene-cell line associations by differential expression of gene across cell lines
Measurement: gene expression by microarray

High expression (412):
HSD11B1 TTYH1 PPIL2 ZDHHC8 DGCR2 MORN1 GNB1L FSCN2 RANBP1 TMEM123 SLC25A1 SDF2L1 ARHGAP42 RTL10 MED15 UBE2L3 CFAP300 ZDHHC13 KRTAP2-2 CINP IGDCC4 CCDC85C PCSK9 CLPTM1L SMC1B
CCKAR KRT36 LSM14A RXFP3 TACR2 DNAAF8 GARIN2 YDJC CNTD1 SLC2A12 LINC00319 RSPH3 YAP1 ALDH1L1 AQP7 KRT33B MARCO CDC45 C6orf15 UFD1 ESS2 DCUN1D5 CCNP MMP15 PRRG1
SLC16A8 NLRP10 LSR NPEPPS BPIFA3 RASGRF1 AQP2 PDCD5 TMEM125 BIRC2 KRTAP4-1 MAB21L4 ZNF76 CCDC120 LINC00445 NR5A1 NEK2 GPATCH1 LDHC CST5 SOX30 ME3 BCL2L10 DUSP10 SPTBN1
B3GALT4 ZNF414 FANCC PRR11 RIMS2 C6orf132 CEP89 KLHL35 FAAP24 AWAT1 TCP11 FXYD5 MYADM WDR97 CHMP1A SNORD104 ENDOD1 CLRN1-AS1 COMT MRPL43 SLC20A2 ERN1 SLC7A4 TXNRD2 MFSD6L
LINC02878 KDF1 HIRA FZD7 PDGFB SPTLC2 SSPOP A4GALT MICB LOC100288637 ADGRF1 KHDC3L MRPL40 RHPN2 SDF2 CLDN23 EXOC3L1 PACSIN1 SPACA4 CXCR1 SRRM3 TASOR PSPN KRT72 MACC1
PI4KA NMRK2 MCMDC2 MMP20 FRMD1 CEP126 LRRC20 ZNF507 INHBB TCAP JPH2 BIRC3 CEP295 NTN1 COBL DGCR8 MYH7 AIFM3 PCDH1 JDP2 PRX LOC100505570 COTL1 NLRP13 SLC6A7
TOGARAM2 LOC100130987 IRS1 GPT RTN4R CCDC42 TRMT2A LIPG VANGL1 REST AMFR VGLL1 ERG28 ZSCAN1 GPR87 TMED10 LRRC8A LGI4 THAP7 GARRE1 CLDN9 PRKCG LOC100505515 TFAM TNNC2
FAM99B LOC100507311 ARHGAP23 C1orf116 KLHL22 GNRH2 MBD3L1 MAT1A OR6B1 VWA7 THAP7-AS1 OR10H2 ELFN2 PRRC2A CEP55 FGF8 MED13 MGAT3 ANKRD27 POP4 RNF169 CTDNEP1 FGFBP1 WIPF2 CIMAP1D
TBCB TNK2 PIEZO1 CTNNBIP1 PLCH2 NAT1 NIPBL CTDSPL LOC100506571 TMEM105 KCNIP3 CLIC5 PLK5 WNT6 CHCHD2 PWWP2B BARHL1 IGHMBP2 TP53I13 GZMM OXER1 LINC00460 FOXE3 RIPOR3 SNAP29
STK31 DENND10P1 GJB3 PCP2 AVPR1B ZNF524 GALR3 PALS1 LOC100652999 ARVCF LOC100505478 GIPR ADAM8 TANGO2 ATP8B3 PDCD1 FGFBP3 PSKH1 APOBEC3B TMEM53 TSPAN2 LINC00092 GJC2 CYMP LOC728730
TRBV7-8 KBTBD12 NCAPD2 APOA4 SYNE4 KCNS1 FXYD1 LOC653160 PIGY HCG26 FLJ23867 MMP9 SYTL3 KRTCAP3 CHST4 COX6A2 APOL5 EPS8L1 CDX4 RHOF FUOM PSORS1C1 G2E3 RCOR1 SCNN1A
ALX4 MXRA5 RTEL1-TNFRSF6B ANKRD24 CALM2 LIM2 C1GALT1C1 GALNT7 GRM4 RBIS CST6 ATP2C2 BARX2 HSBP1L1 CACUL1 TARS1 SPTLC1 ZNF74 C16orf95 DSCR10 TRIM54 VRTN PKD1L2 ANGPT4 SUN3
FXYD4 AKTIP UBXN2B CRACDL ANKRD28 C22orf39 ZNF366 MARVELD3 FBXO24 NSUN2 RYK RAX2 SPECC1 LOC255654 CDKL5 CCDC186 CPNE1 CRKL SPDYA NKPD1 LOC389332 TPT1 FCN3 HIC2 ANLN
CABP2 HLA-B PROM2 CFAP100 PRDM12 XAGE3 PAGE1 ATF6B ZBED2 MATN4 CLDN7 CCNE1 TAF1D FFAR1 SIM2 KLHDC4 MYLK-AS1 CBLC EZR HLA-C GOLGA4 PLEKHG6 ERP27 PLAAT5 TH
CBY2 CHADL REG1B THRB FLNB TRAV8-3 ADM2 SENP3 CALHM3 LYZL4 NPM2 PIGS ZRANB2-AS1 ELF5 UPK2 ACTG1 NKX3-1 SNORA25 RBMS2 GAS6 WFDC12 PAGE5 CENPE SORBS2 DMKN
ANKRD11 KIFC3 MUC16 YTHDC1 PPP1R26 ISY1 NACC1 CYP17A1 LOC145694 TPSD1 GP9 LEMD2 HSP90AA1 VWA1 IDS SMNDC1 ABCA17P MRGPRG-AS1 MYH9 CMTM6 KLK6 POLL LASP1 MEAK7 PRSS27
CENPA IRAG1-AS1 PHOSPHO1 PIWIL1 TMEM185A C6orf47 NRIP2 ARMC5 DPY19L4 PRSS22 TGM2 HLA-J

Low expression (373):
VPS11, GAB3, CLEC1A, FLG2, ZKSCAN5, ADH1A, DMPK, SPHK2, LAX1, SLC7A13, CNOT4, SRPRA, VPS50, DNAJC28, AKT1S1, FBXW11, NAPA, CMAHP, GET3, MMP3, AP2A1, ZNF474, LOC285819, ELOVL5, ELAVL4,
CD86, ZFYVE9, SF3B4, NOP14-AS1, MYOT, LOC100130428, ZNF615, DTWD1, MGA, ZNF614, TAF6, OR6W1P, ZNF568, LRRC55, ZNF394, C3orf18, ANAPC2, ZNF285, SF3A2, JMY, RFXANK, VWDE, DBIL5P2, SLC17A6, VPS33A,
MAZ, STRN4, IRF3, XXYLT1, RAVER1, ZSCAN23, LOC653739, TAS2R16, OAZ3, JUND, TTLL10, EPS15L1, C2orf80, TRAPPC4, TRIR, LOC400620, LUC7L2, LOC100505851, ADAMTS5, MATR3, LINC00852, BPGM, DCTN5, PRR12, PPP2R1A,
RBM22, CYP3A5, LOC100652931, PRKCSH, CBLL1, NUCB1, PMS2P1, KCNG3, HCG18, ATP13A1, LOC100130331, TRIM27, TPH2, KDM1B, RPS11, RINT1, TBC1D10B, DCAF15, LARP1, ERBB4, STAG3L4, TRIM26, ZNF689, LOC400654, IQGAP2,
PCDH15, ARMC2, PPP1R11, CXCL13, UBXN11, PNLIPRP2, PLA1A, ZNF385A, PRKAB1, MNT, MOSPD3, ABCF2, PCGF1, TNPO3, LYRM7, ZNF268, ZNF83, YBEY, RAD51D, ERCC6L2, KCTD13, TRMT1, HYCC1, LOC100506473, CPA3,
SYCP1, SCN11A, APC, TNMD, TRIM52, ARK2C, ZNF583, FAM114A2, ZNF101, CAPRIN1, PEX1, ANKRD16, TDRD1, LRRC31, LYSMD1, TUSC7, GNG2, GASK1A, ANKRD7, YWHAG, APPL2, DCTN4, BANF1, BSN, LOC100131691,
NOL7, MCF2L2, AMPH, DLGAP2, SIRAL1, TMEM74, COX7B2, ATM, ENTPD5, LOC100507477, TTLL1, PCDH20, GUSB, ZNF254, RABIF, CYYR1, UBAP2, TADA2B, ABCC5, STARD6, MARCHF1, ZBTB21, CSN2, ZSCAN21, LOC113230,
SRFBP1, VAC14, MUC7, NSUN5P1, ATP8B4, TAF1L, ZNF317, TLN1, MTFMT, ST20, CNTNAP1, TUFM, BSG, NFX1, VHL, C1orf50, TAS2R39, STS, ZNF134, CFL1, FAM161B, ZFP2, PLK1, CENPT, HYAL6P,
CLCA4, GATD3, THTPA, INO80E, KIT, PIN4, BLOC1S1, SKIC8, SLC5A12, SLC35A4, MEN1, CNOT3, MS4A3, ZNF561, KCNN2, CEP120, C20orf202, TBCEL, ADAMTS9-AS1, LOC100506974, ABHD14A, H3C2, LARS1, MTNAP1, CYP19A1,
RAB39A, DLD, RNASE7, CRYGD, ZBED8L, CDK5, EGFL6, ASB12, AOC2, CAMKMT, ZNF398, SLC13A1, VPS45, COG7, ZNF331, BAX, CFAP58, BTBD2, PTPN9, CCDC124, UQCC6, ZDHHC11, URB1, PUS10, GART,
TRAPPC1, SALL2, TATDN3, GON4L, LRRC72, MPC1, SYNPR, MAP10, ATP13A4, SETMAR, INAFM1, KRTAP4-7, MTMR8, TRIM39, GPR3, PMF1, ZRANB2, MLANA, MEIG1, WNK3, CHCHD3, ZNF768, ZNF687, CYP8B1, PTPN13,
STATH, TM6SF1, OGN, GFM2, CCR7, CYP7B1, DMWD, KCNJ2, FBXO38, FMO4, PCARE, CDKAL1, AP2M1, ZNF396, GNG13, AP4M1, ITIH2, RBM48, MED25, CUX1, RNF14, MPV17L2, ZNF2, TRIM78P, MEPCE,
STUB1, ARRB2, DCAF16, RGS5, KIF13A, EFHD1, G6PC3, TERF2, PPHLN1, LOC729506, ASPSCR1, RPP38, GDF11, RASGEF1A, AQP4-AS1, ZNF701, ZNF354A, ZKSCAN3, CYCS, KPTN, DLX2, VPS26C, GPATCH11, SFTPA2, ABHD12B,
STK36, LIAT1, MAMSTR, DIMT1, C1orf87, SRPK2, FAM50B, NAP1L3, SLIT2-IT1, NIPAL4, FILIP1, OMD, FSIP1, ZSCAN26, AGK, STMP1, SMG8, AP4B1, C15orf32, ZC3HAV1L, TRIM41, HMG20B, ARIH1, GBGT1, FLAD1,
ETFB, RNF41, HTR2B, PTP4A1, DEUP1, ALAD, SMARCB1, ZNF426, ZNF174, STX5, SENP8, ZBTB26, CDHR3, PRCC, ACTR3B, GATA5, CUL1, TSC2, TAAR3P, C6orf163, MTERF1, NDUFA5, RGS13
